# positive regulation of oxidative stress-induced neuron death (GO:1903223)

Organism: Mus musculus
Source: miEAA, GO Annotations indirect mature

microRNAs (39):
- mmu-let-7e-5p
- mmu-miR-106a-5p
- mmu-miR-125b-5p
- mmu-miR-135a-5p
- mmu-miR-15a-5p
- mmu-miR-16-5p
- mmu-miR-17-5p
- mmu-miR-182-5p
- mmu-miR-19a-3p
- mmu-miR-1b-5p
- mmu-miR-200b-3p
- mmu-miR-203-3p
- mmu-miR-207
- mmu-miR-20a-5p
- mmu-miR-223-3p
- mmu-miR-27a-3p
- mmu-miR-296-3p
- mmu-miR-298-5p
- mmu-miR-3097-5p
- mmu-miR-329-3p
- mmu-miR-342-3p
- mmu-miR-343
- mmu-miR-3473c
- mmu-miR-351-5p
- mmu-miR-362-3p
- mmu-miR-377-3p
- mmu-miR-425-5p
- mmu-miR-466b-3p
- mmu-miR-466c-3p
- mmu-miR-466f-3p
- mmu-miR-466m-3p
- mmu-miR-466o-3p
- mmu-miR-466p-3p
- mmu-miR-466q
- mmu-miR-467f
- mmu-miR-541-5p
- mmu-miR-5627-5p
- mmu-miR-669c-3p
- mmu-miR-7017-5p
